Organism: Homo sapiens
Source: singleCellBase
Tissue: Lung

Markers, PMID 31892341 (2):
- CLEC4C (C-type lectin domain family 4 member C)
- IL3RA (interleukin 3 receptor subunit alpha)

Markers, PMID 32479746 (1):
TCF4

Cell type: Plasmacytoid dentritic cells, Lung
Papers: scRNA-seq assessment of the Human lung, spleen, and esophagus tissue stability after cold preservation | Host-Viral Infection Maps Reveal Signatures of Severe COVID-19 Patients
